Organism: Homo sapiens
Source: Enrichr library PFOCR Pathways 2023
Set type: genes read from a pathway figure of a published paper
Resource: https://pfocr.wikipathways.org/

Genes (9):
APC CD28 CD4 CD40 CD80 CD86 CTLA4 FOXP3 IL2

Gene set: PMC4711159 F2
Study: PMC4711159
